# response to hydroperoxide

Organism: Macaca mulatta
Source: Gene Ontology annotations
Aspect: biological process
Evidence codes: IEA electronic annotation

Any process that results in a change in state or activity of a cell or an organism (in terms of movement, secretion, enzyme production, gene expression, etc.) as a result of a hydroperoxide stimulus. Hydroperoxides are monosubstitution products of hydrogen peroxide, HOOH.

Genes annotated directly (2):
- RNF112 (ring finger protein 112): involved in, IEA
- XRCC1 (X-ray repair cross complementing 1): involved in, IEA

Further genes annotated to more specific terms (6):
CD36, MGST1, PRKD1, DAPK1, PRKCD, APOA4

Identifier: GO:0033194
Parent terms: is a response to oxidative stress; is a response to oxygen-containing compound
Child terms with annotated genes: response to lipid hydroperoxide (2); cellular response to hydroperoxide (5)
